# HP_ABNORMAL_MORPHOLOGY_OF_BONY_ORBIT_OF_SKULL

Organism: Homo sapiens
Source: MSigDB 2026.2.Hs, Human Phenotype Ontology

Abnormal morphology of bony orbit of skull. An abnormality of an orbit of skull. []

Members (36):
ADAMTS10, ALG9, ANTXR1, CACNA1C, COL11A1, DBR1, ESCO2, FBN1, FGFR1, FGFR2, FLNB, GNPTAB, HERC1, HNRNPK, HYMAI, INPPL1, KCNJ6, LEMD2, LMNA, MAF, MITF, MTX2, NFIX, P4HB, PDGFRB,
PLAGL1, PLOD3, POLA1, PTCH1, SERPINH1, SETBP1, SHPK, SIN3A, SKI, TWIST1, ZMPSTE24

Exact source: HP:3000030
